positive regulation of alpha-beta t cell differentiation
Homo sapiens, Harmonizome dataset GO Biological Process Annotations

Any process that activates or increases the frequency, rate or extent of alpha-beta T cell differentiation. (Gene Ontology, GO_0046638)

Link: http://amigo.geneontology.org/amigo/term/GO:0046638
Set type: biological process
Association: gene-biological process associations from curated gene annotations
Measurement: association by literature curation

Genes (34):
IL12RB1, IL4R, FOXP3, IL6, TGFBR2, IL23R, AP3B1, ADA, SOCS5, SHH, AP3D1, NCKAP1L, RIPK2, CD83, ZAP70, HLX, IKZF1, TNFSF4, ITPKB, MYB, PNP, IL23A, RARA, PRKCZ, SASH3,
SYK, CD86, CCL19, IL12B, NKAP, ZBTB16, CD80, GLI3, IHH
